LRRC37A11P
Homo sapiens, miEAA, NPInter mature

microRNAs (4):
hsa-miR-3184-3p, hsa-miR-1224-3p, hsa-miR-216a-3p, hsa-miR-106a-3p
